Relations of Homo sapiens VPS35 in curated interaction databases, through Pathway Commons

VPS35 interacts with ACE2 (BioGRID) [PMID 36057605]; ADRB2 (BioGRID) [PMID 28388416]; AIMP2 (BioGRID) [PMID 28383562]; ALDH18A1 (BioGRID) [PMID 31536960]; ALDH1B1 (BioGRID) [PMID 31536960]; ALDH2 (BioGRID) [PMID 31536960]; ANKFY1 (IntAct/BioGRID) [PMID 22284051, 35831314]; ANKRD13A (IntAct) [PMID 24980502]; ANKRD26 (BioGRID) [PMID 35271311]; ANKRD27 (IntAct/BioGRID) [PMID 20923837, 24152121, 24980502, 35271311, 37172566]; ANKRD50 (IntAct/BioGRID) [PMID 24980502, 35271311]; ANP32E (BioGRID) [PMID 22863883]; APP (IntAct/BioGRID) [PMID 21832049, 32814053]; ARHGAP24 (BioGRID) [PMID 36168627]; ARL8A (BioGRID) [PMID 35271311]; ARL8B (BioGRID) [PMID 35271311]; ARRB2 (IntAct/BioGRID) [PMID 17620599]; ASXL1 (BioGRID) [PMID 36180891]; ASXL2 (BioGRID) [PMID 36180891]; ATG9A (IntAct) [PMID 24603492]; ATP2A1 (BioGRID) [PMID 34079125]; ATP6V1A (BioGRID) [PMID 35271311]; ATP6V1C1 (BioGRID) [PMID 22863883]; BAP1 (BioGRID) [PMID 35446349]; BARD1 (BioGRID) [PMID 35271311].
VPS35 interacts with BIRC3 (BioGRID) [PMID 30948266]; BMI1 (IntAct) [PMID 34316702]; BRCA1 (BioGRID) [PMID 26831064]; BZW1 (BioGRID) [PMID 31536960]; C12orf57 (BioGRID) [PMID 35271311]; C9orf78 (BioGRID) [PMID 35241646]; CAPZA1 (BioGRID) [PMID 35271311]; CAPZA2 (BioGRID) [PMID 35271311]; CAPZB (BioGRID) [PMID 35271311]; CBL (BioGRID) [PMID 36470425]; CCDC22 (IntAct) [PMID 24980502]; CCDC93 (IntAct) [PMID 24980502]; CCNF (BioGRID) [PMID 36114006]; CCP110 (BioGRID) [PMID 35271311]; CDK2 (BioGRID) [PMID 21319273]; CENPM (BioGRID) [PMID 33961781]; CEP63 (IntAct) [PMID 24980502]; CEP97 (BioGRID) [PMID 35271311]; CFAP20DC (BioGRID) [PMID 33961781]; CFAP410 (BioGRID) [PMID 35271311]; CFTR (IntAct) [PMID 31324722, 36012204]; CHMP4B (BioGRID) [PMID 35831314]; CITED1 (BioGRID) [PMID 33961781]; CKAP5 (IntAct) [PMID 24980502]; CLEC16A (BioGRID) [PMID 36538041].
VPS35 interacts with COA7 (BioGRID) [PMID 35831314]; COMMD1 (IntAct) [PMID 25355947]; COMMD3 (IntAct) [PMID 24980502]; COMMD9 (BioGRID) [PMID 35271311]; CORO1C (BioGRID) [PMID 22863883]; CRLF3 (BioGRID) [PMID 35831314]; CSNK1A1 (BioGRID) [PMID 35271311]; CSPP1 (BioGRID) [PMID 35271311]; CUL4A (BioGRID) [PMID 30945288]; CYLD (BioGRID) [PMID 31067453]; DBNL (IntAct) [PMID 24980502]; DCAF12 (BioGRID) [PMID 35271311]; DCP2 (BioGRID) [PMID 35271311]; DCTN1 (BioGRID) [PMID 35831314]; DDB1 (BioGRID) [PMID 35271311]; DDX3Y (BioGRID) [PMID 33961781]; DENND11 (IntAct) [PMID 24980502]; DENND4A (BioGRID) [PMID 35271311]; DENND4C (BioGRID) [PMID 35271311]; DISC1 (IntAct) [PMID 31413325]; DLG5 (BioGRID) [PMID 35271311]; DNAJC1 (BioGRID) [PMID 33957083]; DNAJC13 (IntAct) [PMID 24980502]; DNM1L (BioGRID) [PMID 26618722]; DRD1 (BioGRID) [PMID 27460146].
VPS35 interacts with EDC4 (BioGRID) [PMID 35271311]; EEA1 (BioGRID) [PMID 29891722]; EFTUD2 (BioGRID) [PMID 28515276]; EIF4B (BioGRID) [PMID 35831314]; ELAVL1 (BioGRID) [PMID 19322201]; EMC1 (BioGRID) [PMID 27342126]; EMC2 (BioGRID) [PMID 27342126]; EMC4 (BioGRID) [PMID 27342126]; ENO1 (BioGRID) [PMID 22658674]; ENTR1 (IntAct/BioGRID) [PMID 24980502, 35271311]; EP300 (BioGRID) [PMID 33742100]; ERC1 (BioGRID) [PMID 35831314]; ETV6 (BioGRID) [PMID 35271311]; EYA4 (BioGRID) [PMID 28675297]; EZH2 (BioGRID) [PMID 36517590]; FANCI (BioGRID) [PMID 35831314]; FBXW7 (BioGRID) [PMID 33658012]; FKBP10 (BioGRID) [PMID 31536960]; FKBP15 (IntAct/BioGRID) [PMID 20923837, 24980502, 35271311]; FKBP9 (BioGRID) [PMID 31536960]; FN1 (IntAct/BioGRID) [PMID 19738201]; FOXA1 (BioGRID) [PMID 27926873]; GAB1 (IntAct) [PMID 24980502]; GABARAPL2 (IntAct) [PMID 17353931]; GDAP2 (IntAct/BioGRID) [PMID 24980502, 33961781, 35271311].
VPS35 interacts with GLS (BioGRID) [PMID 31536960]; GNL1 (BioGRID) [PMID 33305682]; GOLGA4 (BioGRID) [PMID 29893854]; GOT1 (BioGRID) [PMID 33961781]; GPR107 (BioGRID) [PMID 35271311]; GPSM3 (BioGRID) [PMID 33961781]; GRPEL1 (BioGRID) [PMID 31536960]; GSK3B (BioGRID) [PMID 30711629]; H2AX (IntAct/BioGRID) [PMID 20000738]; H3-3A (BioGRID) [PMID 22863883]; H3-3B (BioGRID) [PMID 22863883]; HDAC6 (BioGRID) [PMID 35676659]; HDLBP (BioGRID) [PMID 22939629]; HGS (BioGRID) [PMID 19874558]; HLA-B (IntAct) [PMID 17353931]; HMGA1 (BioGRID) [PMID 35271311]; HS2ST1 (BioGRID) [PMID 35271311]; HSP90B1 (BioGRID) [PMID 35831314]; HSPA4 (BioGRID) [PMID 35831314]; IFT20 (BioGRID) [PMID 33961781]; IGF2R (IntAct) [PMID 15078903]; IGSF8 (BioGRID) [PMID 23463506]; ILVBL (IntAct) [PMID 24980502]; IRF4 (IntAct/BioGRID) [PMID 21903422]; ITGA4 (BioGRID) [PMID 22623428].
VPS35 interacts with ITGB5 (IntAct) [PMID 24980502]; IVNS1ABP (BioGRID) [PMID 22863883]; JUN (IntAct) [PMID 25609649]; KAT6A (BioGRID) [PMID 36180891]; KIF14 (BioGRID) [PMID 31586073]; KIF2A (BioGRID) [PMID 35271311]; KPNA6 (IntAct) [PMID 24980502]; KTN1 (BioGRID) [PMID 35831314]; KXD1 (BioGRID) [PMID 33961781]; LACTB (IntAct) [PMID 24980502]; LAMP1 (BioGRID) [PMID 29893854]; LAMP2 (BioGRID) [PMID 28383562]; LCA5 (IntAct/BioGRID) [PMID 26638075]; LGALS9 (BioGRID) [PMID 31995728]; LINC01554 (BioGRID) [PMID 30809309]; LMBR1L (BioGRID) [PMID 31073040]; LMO7 (BioGRID) [PMID 35271311]; LOXL3 (BioGRID) [PMID 33961781]; LRRC73 (BioGRID) [PMID 33961781]; LRRK2 (IntAct) [PMID 31046837]; MAGEA3 (BioGRID) [PMID 31267705]; MAGEL2 (BioGRID) [PMID 23452853]; MAPT (IntAct) [PMID 35063084]; MCC (IntAct/BioGRID) [PMID 17353931]; MCM7 (IntAct/BioGRID) [PMID 26186194, 28514442, 33961781].
VPS35 interacts with MFAP4 (BioGRID) [PMID 33961781]; MKI67 (IntAct) [PMID 24980502]; MKRN2 (BioGRID) [PMID 32460013]; MMP14 (BioGRID) [PMID 29891722]; MOV10 (BioGRID) [PMID 22658674]; MRM1 (IntAct/BioGRID) [PMID 26186194, 28514442, 33961781]; MSRB3 (IntAct) [PMID 24980502]; MSX2 (BioGRID) [PMID 35356984]; MTNR1B (IntAct/BioGRID/HPRD) [PMID 17215244, 26514267]; MUL1 (BioGRID) [PMID 20619655]; MYC (BioGRID) [PMID 29467282]; MYCBP2 (BioGRID) [PMID 35271311]; N4BP2 (BioGRID) [PMID 35271311]; NAT14 (IntAct) [PMID 24980502]; NBEAL1 (IntAct) [PMID 24980502]; NEK1 (BioGRID) [PMID 35271311]; NELFB (IntAct) [PMID 24980502]; NIBAN2 (BioGRID) [PMID 22863883]; NOB1 (BioGRID) [PMID 35271311]; NT5DC3 (BioGRID) [PMID 31536960]; NT5E (IntAct) [PMID 24980502]; NTRK1 (BioGRID) [PMID 25921289]; NTRK2 (IntAct) [PMID 24980502]; NUDC (BioGRID) [PMID 22863883]; NUDCD1 (BioGRID) [PMID 35831314].
VPS35 interacts with NUP205 (IntAct) [PMID 24980502]; NXF1 (BioGRID) [PMID 22658674]; OBSL1 (BioGRID) [PMID 35271311]; OXR1 (BioGRID) [PMID 22863883]; PAWR (BioGRID) [PMID 35831314]; PCDH20 (IntAct) [PMID 24980502]; PCID2 (BioGRID) [PMID 26344197]; PCM1 (BioGRID) [PMID 35271311]; PHB1 (BioGRID) [PMID 27025967]; PKD2 (IntAct) [PMID 24980502]; PLEKHA4 (BioGRID) [PMID 31091453]; PMAIP1 (BioGRID) [PMID 32913203]; PNMA2 (BioGRID) [PMID 33961781]; POLR1E (BioGRID) [PMID 35831314]; PPP1R14C (BioGRID) [PMID 22939629]; PPP2R1A (BioGRID) [PMID 31536960]; PRKAB1 (IntAct) [PMID 17353931]; PRKN (BioGRID) [PMID 29893854, 35256949, 35509820]; PRPF19 (BioGRID) [PMID 33305682]; PSAP (BioGRID) [PMID 22863883]; PSME4 (BioGRID) [PMID 35831314]; RAB5A (BioGRID) [PMID 29893854]; RAB7A (BioGRID) [PMID 24344282, 29893854, 34432599, 35271311, 35831314]; RABGGTA (BioGRID) [PMID 35831314]; RAN (IntAct) [PMID 29748336].
VPS35 interacts with RANGAP1 (IntAct) [PMID 24980502]; RBM14 (IntAct) [PMID 24980502]; RECQL4 (BioGRID) [PMID 29229926]; RET (BioGRID) [PMID 35271311]; RIOK2 (IntAct/BioGRID) [PMID 23455922]; RNF4 (BioGRID) [PMID 29180619, 32521226]; RNF8 (BioGRID) [PMID 35831895]; RPA3 (BioGRID) [PMID 35831314]; RPL24 (BioGRID) [PMID 22863883]; RUNDC3B (BioGRID) [PMID 35271311]; RYK (BioGRID) [PMID 21875946]; S100A6 (BioGRID) [PMID 33961781]; SAC3D1 (BioGRID) [PMID 26344197]; SCYL2 (IntAct) [PMID 24980502]; SDF4 (BioGRID) [PMID 31536960]; SENP3 (BioGRID) [PMID 26511642]; SF3A1 (IntAct) [PMID 24980502]; SHKBP1 (BioGRID) [PMID 35271311]; SHMT2 (BioGRID) [PMID 22863883]; SLC11A2 (BioGRID) [PMID 24344282]; SLC1A5 (BioGRID) [PMID 35271311]; SLC25A11 (IntAct) [PMID 24980502]; SLIT3 (IntAct) [PMID 24980502]; SNX1 (IntAct/BioGRID/HPRD) [PMID 11102511, 26344197, 35831314]; SNX12 (BioGRID) [PMID 35271311].
VPS35 interacts with SNX2 (IntAct/BioGRID) [PMID 11102511, 22863883, 22939629, 26344197, 35831314]; SNX27 (IntAct/BioGRID) [PMID 24980502, 34315543, 35271311, 35831314]; SNX3 (BioGRID) [PMID 22673115, 24344282, 33961781, 35271311]; SNX5 (BioGRID) [PMID 35831314]; SNX6 (BioGRID) [PMID 22863883, 35831314]; SOX2 (BioGRID) [PMID 34732716]; SPAG9 (BioGRID) [PMID 33961781]; SPG21 (BioGRID) [PMID 35271311]; SPR (IntAct) [PMID 24980502]; SSH3 (BioGRID) [PMID 35831314]; STAB2 (IntAct) [PMID 24980502]; STIP1 (BioGRID) [PMID 33239621]; SYT6 (BioGRID) [PMID 33961781]; TBC1D13 (IntAct) [PMID 24980502]; TBC1D22A (IntAct) [PMID 23572552]; TBC1D5 (IntAct/BioGRID) [PMID 20923837, 22354992, 24980502, 33961781, 35271311, 35831314 and 1 more]; TGOLN2 (BioGRID) [PMID 35696571]; THUMPD3 (BioGRID) [PMID 22939629]; TMEM276 (BioGRID) [PMID 22863883]; TMEM52 (IntAct) [PMID 24980502]; TOLLIP (BioGRID) [PMID 22863883]; TRAF6 (IntAct) [PMID 17353931]; TRAPPC9 (BioGRID) [PMID 35831314]; TRIM33 (BioGRID) [PMID 36261009]; TRIM67 (BioGRID) [PMID 36215168].
VPS35 interacts with TRMT6 (BioGRID) [PMID 22939629]; TRMT61A (BioGRID) [PMID 22939629]; TTC4 (BioGRID) [PMID 22939629, 26344197]; TTN (IntAct) [PMID 24980502]; TUSC3 (IntAct) [PMID 24980502]; UBE4B (BioGRID) [PMID 22939629]; UFL1 (BioGRID) [PMID 35271311]; UNC93B1 (IntAct/BioGRID) [PMID 30833792]; UNK (BioGRID) [PMID 25737280]; UPF1 (BioGRID) [PMID 22939629, 26344197]; USP32 (IntAct/BioGRID) [PMID 19615732]; USP43 (IntAct/BioGRID) [PMID 19615732]; USP48 (BioGRID) [PMID 22863883, 22939629, 33903120]; USP7 (BioGRID) [PMID 36243803]; VAMP7 (BioGRID) [PMID 35271311]; VCAM1 (IntAct) [PMID 22623428]; VDAC1 (IntAct) [PMID 24980502]; VDAC2 (IntAct) [PMID 24980502]; VEGFA (IntAct/BioGRID) [PMID 21988832]; VHL (IntAct) [PMID 17353931]; VPS13A (BioGRID) [PMID 26344197]; VPS25 (BioGRID) [PMID 22939629]; VPS26A (IntAct/DIP/BioGRID) [PMID 11102511, 15078903, 15965486, 16732284, 17891154, 22863883 and 17 more]; VPS26B (IntAct/BioGRID/HPRD) [PMID 16190980, 22939629, 24980502, 26186194, 26344197, 26496610 and 5 more]; VPS26C (IntAct) [PMID 24980502].
VPS35 interacts with VPS29 (IntAct/DIP/BioGRID/HPRD) [PMID 11102511, 17891154, 22863883, 22939629, 24152121, 24344282 and 14 more]; VPS33B (BioGRID) [PMID 22939629]; VPS35L (IntAct) [PMID 24980502]; VPS36 (BioGRID) [PMID 22939629]; WASH3P (IntAct) [PMID 24980502]; WASHC1 (IntAct/BioGRID) [PMID 24980502, 29893854, 35271311]; WASHC2A (IntAct/BioGRID) [PMID 24980502, 25355947, 35271311]; WASHC2C (IntAct/BioGRID) [PMID 20923837, 24819384, 24980502, 35271311]; WASHC3 (BioGRID) [PMID 35271311]; WASHC4 (IntAct/BioGRID) [PMID 24980502, 35271311]; WASHC5 (IntAct/BioGRID) [PMID 24980502, 35271311]; WDR5 (BioGRID) [PMID 22939629]; WDR62 (BioGRID) [PMID 35271311]; WDR74 (BioGRID) [PMID 35271311]; WIPI1 (BioGRID) [PMID 35466426]; WNT5B (IntAct) [PMID 24980502]; YBX1 (BioGRID) [PMID 33305682]; ZBP1 (BioGRID) [PMID 21903422]; ZDHHC18 (BioGRID) [PMID 30658672]; ZDHHC23 (BioGRID) [PMID 30658672]; ZDHHC5 (IntAct) [PMID 31402609]; ZFTRAF1 (BioGRID) [PMID 22863883]; ZNF318 (BioGRID) [PMID 35271311]; ZNF512B (BIND/IntAct/BioGRID) [PMID 15231748]; ZNF518B (IntAct) [PMID 24980502].
VPS35 interacts with ZRANB1 (BioGRID) [PMID 35944360].
VPS35 is in a complex with SNX1 (CORUM) [PMID 11102511, 16732284]; SNX2 (CORUM) [PMID 11102511, 16732284]; VPS26A (IntAct/CORUM) [PMID 11102511, 14681455, 16732284, 17891154, 30072228]; VPS26B (IntAct/CORUM) [PMID 11102511, 14681455, 17891154, 30072228]; VPS29 (IntAct/CORUM) [PMID 11102511, 14681455, 16732284, 17891154, 30072228].